HP_EEG_WITH_GENERALIZED_POLYSPIKES
Homo sapiens, MSigDB 2026.2.Hs, Human Phenotype Ontology

EEG with generalized polyspikes. EEG with repetitive generalized sharp transient waves of a duration less than 80 msec. [HPO_CONTRIBUTOR:jalbers]

Exact source: HP:0012001

Members (7):
BAIAP2, CHD2, CNTNAP2, EFHC1, GRIN2A, GRN, PIGA
